TRIM51 (Homo sapiens): relations recorded in curated interaction databases

TRIM51 interacts with ANTXR1 (BioGRID) [PMID 34285210]; CDK7 (BioGRID) [PMID 36042349]; MAGEA11 (IntAct/BioGRID) [PMID 16189514]; RNF40 (IntAct/BioGRID) [PMID 16189514]; SPRY2 (IntAct/BioGRID) [PMID 16189514]; TOMM70 (IntAct) [PMID 36217030].